Organism: Homo sapiens
Source: Enrichr library PFOCR Pathways 2023
Set type: genes read from a pathway figure of a published paper
Resource: https://pfocr.wikipathways.org/

Genes (11):
- RHEB (Ras homolog, mTORC1 binding)
- DAPK1 (death associated protein kinase 1)
- ATG13 (autophagy related 13)
- TRAF2 (TNF receptor associated factor 2)
- ULK2 (unc-51 like autophagy activating kinase 2)
- ATG5 (autophagy related 5)
- ATF4 (activating transcription factor 4)
- ULK1 (unc-51 like autophagy activating kinase 1)
- TSC2 (TSC complex subunit 2)
- ATF6 (activating transcription factor 6)
- FOXO1 (forkhead box O1)

Set: PMC4579870 F2
Study: PMC4579870
